Terminal effector T cell, Blood
Homo sapiens, CellMarker 2.0

Papers: Improved Standardization of Flow Cytometry Diagnostic Screening of Primary Immunodeficiency by Software-Based Automated Gating. Frontiers in immunology 2020 (PMID 33224147)
Tissue: Blood
Condition: normal

Marker genes (1):
- CD45RA: experiment (PMID 33224147)
